GOBP_GLIAL_CELL_PROLIFERATION
Mus musculus, MSigDB 2026.2.Mm, GO biological process

glial cell proliferation

Exact source: GO:0014009

Members (76):
Abcc8, Adcyap1, Areg, Arrb2, Ascl2, Atxn1, Cdkn2b, Cers2, Clu, Cntnap2, Creb1, Csf1, Csf1r, Ctnnb1, Cx3cl1, Cysltr1, Cysltr2, Dicer1, E2f1, Eef2, Egfr, Epm2a, Etv5, Fas, Fgf9,
Flt1, Gba1, Gfap, Hes1, Idh2, Ifng, Igf1, Il1b, Il33, Il34, Il6, Lepr, Lgi4, Lta, Lyn, Mfn2, Mtor, Myb, Myc, Ndp, Negr1, Nf2, Nfia, Nfib, Nfix,
Notch1, Nrg1, Ntm, Opcml, Penk, Plag1, Pmp22, Ppp1cc, Prkch, Prkci, Ptk2, Ptn, Rnf10, Runx2, Shank3, Ski, Slc7a5, Sox10, Sox11, Sox4, Tert, Tnf, Trem2, Tspo, Ufl1,
Vim
